# Nonpathogenic T helper 17(Th17) cell, Bladder, Bladder cancer

Organism: Homo sapiens
Source: CellMarker 2.0
Tissue: Bladder
Condition: Bladder cancer

Marker genes (1):
- PDPN (podoplanin): experiment (PMID 33457092)

Papers: Identification and validation of poor prognosis immunoevasive subtype of muscle-invasive bladder cancer with tumor-infiltrating podoplanin + cell abundance. Oncoimmunology 2021 (PMID 33457092)
